# positive regulation of cell migration (GO:0030335)

Organism: Drosophila melanogaster
Source: FlyEnrichr library GO Biological Process GeneRIF Predicted zscore
Set type: genes predicted for the term from their co-expression with genes already linked to it

Genes (116):
- 18w (18 wheeler)
- ab (abrupt)
- AGO1 (Argonaute-1)
- Antp (Antennapedia)
- ara (araucan)
- B-H1 (BarH1)
- bou (boudin)
- bowl (brother of odd with entrails limited)
- brk (brinker)
- Btk (Bruton tyrosine kinase)
- btl (breathless)
- Cad96Ca (Cadherin 96Ca)
- Cad99C (Cadherin 99C)
- CBP (sarcoplasmic calcium-binding protein)
- ci (cubitus interruptus)
- Cirl (Calcium-independent receptor for alpha-latrotoxin)
- comm (commissureless)
- crb (crumbs)
- CtBP (C-terminal Binding Protein)
- Dad (Daughters against dpp)
- dally (division abnormally delayed)
- Delta (delta)
- Dlish (Dachs ligand with SH3s)
- Dll (Distal-less)
- dlp (dally-like)
- Doc1 (Dorsocross1)
- Doc2 (Dorsocross2)
- Doc3 (Dorsocross3)
- dpp (decapentaplegic)
- drl (derailed)
- ds (dachsous)
- E(spl)m7-HLH (Enhancer of split m7, helix-loop-helix)
- ec (echinus)
- EcR (Ecdysone receptor)
- ed (echinoid)
- Egfr (Epidermal growth factor receptor)
- emc (extra macrochaetae)
- en (engrailed)
- Eph (Eph receptor tyrosine kinase)
- esn (espinas)
- exd (extradenticle)
- eyg (eyegone)
- Fas3 (Fasciclin 3)
- fj (four-jointed)
- fng (fringe)
- fra (frazzled)
- ft (fat)
- fw (furrowed)
- fz (frizzled)
- fz2 (frizzled 2)
- Gli (Gliotactin)
- grh (grainy head)
- grn (grain)
- gukh (GUK-holder)
- hbs (hibris)
- heph (hephaestus)
- hh (hedgehog)
- hid (head involution defective)
- how (held out wings)
- hth (homothorax)
- ihog (interference hedgehog)
- Inx2 (Innexin 2)
- Inx3 (Innexin 3)
- jing (jing)
- kkv (krotzkopf verkehrt)
- knk (knickkopf)
- Lac (Lachesin)
- Lrt (Leucine-rich tendon-specific protein)
- mav (maverick)
- mew (multiple edematous wings)
- mid (midline)
- mirr (mirror)
- mth (methuselah)
- N (Notch)
- NetA (Netrin-A)
- nkd (naked cuticle)
- nmo (nemo)
- noc (no ocelli)
- Nrg (Neuroglian)
- Nrx-IV (Neurexin IV)
- numb (numb)
- ogre (optic ganglion reduced)
- pk (prickle)
- PlexB (Plexin B)
- Psi (P-element somatic inhibitor)
- ptc (patched)
- Ptp10D (Protein tyrosine phosphatase 10D)
- robo2 (roundabout 2)
- rols (rolling pebbles)
- rst (roughest)
- S (Star)
- salm (spalt major)
- sano (serrano)
- sas (stranded at second)
- sd (scalloped)
- Sema2b (Semaphorin 2b)
- Ser (Serrate)
- shg (shotgun)
- sinu (sinuous)
- so (sine oculis)
- T48 (Transcript 48)
- tara (taranis)
- TBPH (TAR DNA-binding protein-43 homolog)
- tkv (thickveins)
- Toll-7 (Toll-7)
- Tollo (tollo)
- trn (tartan)
- tup (tailup)
- uif (uninflatable)
- vari (varicose)
- vg (vestigial)
- vn (vein)
- vvl (ventral veins lacking)
- wg (wingless)
- wnd (wallenda)
- Wnt5 (Wnt oncogene analog 5)
